# vascular endothelial growth factor receptor-2 signaling pathway

Organism: Sus scrofa
Source: Gene Ontology annotations
Aspect: biological process
Evidence codes: IEA electronic annotation; ISS sequence or structural similarity

The series of molecular signals initiated by a ligand binding to a vascular endothelial growth factor receptor-2 (VEGFR-2) on the surface of a target cell, and ending with the regulation of a downstream cellular process, e.g. transcription.

Genes annotated directly (1):
- SLC31A1 (solute carrier family 31 member 1): involved in, ISS; IEA

Genes annotated directly: involved in, IEA (4):
CLEC14A, DAB2IP, KDR, VEGFA

Identifier: GO:0036324
Synonyms: FLK-1 signaling pathway; KDR signaling pathway; VEGFR-2 signaling pathway; VEGFR2 signaling pathway
Parent terms: is a vascular endothelial growth factor receptor signaling pathway
